Gene list: nasopharynx
Species: Homo sapiens
Database: Enrichr library Tissue Protein Expression from ProteomicsDB
Set type: proteins with high abundance in a cell line or tissue by mass spectrometry
Resource: https://www.proteomicsdb.org/

Genes (301):
BBS7, MAB21L1, GNAT2, CDK5R2, MXI1, FBXL17, TEF, CLPSL2, GRM3, TARM1, PCDHB1, TTC23, USP2, DLEU1, LINC02912, HMGXB3, NKX1-2, ANO1, LINC02905, GRPR, OTOA, SNRPN, ARHGEF33, MEOX2, TTC41P,
YY2, AR, RPE65, FAM81A, CPA6, PRR9, DNAH1, EGR2, BARX2, LURAP1, FRAT2, CHRM4, CASZ1, CYYR1, LRRC42, GALNTL5, PCDH8, HTR3D, ATP5MC2, PRRG3, TCP10L, HTR2C, EPM2A, ZNF613, TAAR8,
ZNF479, MRFAP1L1, ZNF626, DCLK3, ABCB8, ASB2, FASLG, PRORSD1P, SPOCD1, STXBP5L, FOXD3, TMEM39A, SPATA6L, PAX5, TECTB, GABRB3, AIFM2, TNFSF14, DBP, KRT31, TMEM212, TREX2, GLYAT, SOX3, CNTFR,
MSRB1, ZNF225, AKR1B15, CCDC121, LIPE, DCUN1D3, CCR10, GCK, PIWIL4, THAP10, COMMD9, LRRC66, IDO1, ZIM3, STX19, SLC2A8, SLC7A3, MDFI, GABRR1, LINC00588, DZIP1L, ZXDB, E2F6, CASR, GRM2,
ALKAL2, IL17RB, KCNS1, TSPAN19, CCDC102A, HSP90AA5P, AIG1, STAG3L4, BPIFB6, CCDC68, ARHGAP40, LRRC39, NEUROD4, SLC6A13, SCRT1, ZFR2, R3HDML, PHLDB1, PFKFB3, GBA1, ZNF461, DCST2, ARV1, NOA1, DPYSL4,
PIAS4, PPP1R15B, ARRDC3, POU6F2, SKOR1, CCKBR, BTNL8, DLL1, ZNF843, TMCO5B, ZNF219, ZFAT, NEU4, TTC23L, ZNF844, ASCL2, PARP3, BBS5, USP51, DCDC2B, ZNF7, POU5F1, ZNF135, ZBTB34, STBD1,
BTBD3, GHRL, XPNPEP3, OXTR, RNF128, GPR15, CCR8, FANCM, MICA, TRMT5, UGT3A1, FIBIN, SCML1, C1QTNF2, CHRD, TTC9B, C16orf82, LNX1, TMEM18, PORCN, UCP1, ZNF788P, PGLYRP3, PPP3R2, TMC3,
GDF11, WBP1, RDH5, CA5A, PPARD, SGMS1, ZIC3, PDE3B, RAB15, FYB2, RPA4, CTIF, PNPLA2, FAM170B, SLC7A13, ZNF202, CREB5, OR13C4, CPEB2, OR4C15, TMEM63C, ADAMTS14, IFT70A, SLC10A4, CDC14C,
SWI5, ANKRD34A, INKA1, KCNN1, N4BP2L1, NXPH3, CLMP, NTNG2, PTH, XK, ZNF729, CACNB2, TAF11, ZNF783, OR4D1, CCDC15, TRIM67, GPRASP3, ZC4H2, CFAP276, CCDC162P, GMEB2, GOLGA7B, ING5, HESX1,
ZMAT5, POU3F1, TNIP1, GGNBP2, NYNRIN, ZBTB8B, DECR2, USP46, BRPF1, ZNF544, WNT2B, NCF1C, ERAS, RUNDC3B, GCM1, RGS4, YY1AP1, PYY, ENTREP2, CDY2A, UTF1, ARHGAP10, RHBG, RBAK, CHIC2,
TTC31, SMOX, ADAM18, ABHD5, MTHFD2L, SEC16B, CCNL1, COL22A1, USP37, ZNF789, ADGRB1, SUMO4, HBZ, CPT1C, POU6F1, ZNF628, ONECUT3, GSX2, ENC1, MUSK, DTHD1, SLC67A1, FOXH1, FOXF1, CAMKV,
RDM1, IFNW1, PKD2L2, SRRM4, CSAD, HDAC10, ADGRG5, KRABD5, TXNRD3, ZNF514, NDST4, KCTD6, LYSMD4, ATF3, RNF19A, DOK5, BRSK2, ODAD4, HINFP, AGPAT2, ZNF263, ZNF771, FAM174B, MEST, DSE,
FGF11
